Organism: Rattus norvegicus
Source: Gene Ontology annotations
Aspect: molecular function
Evidence codes: IBA biological aspect of ancestor; IDA direct assay; IEA electronic annotation; ISO sequence orthology

Genes annotated directly (1):
- Pam: enables, IDA PMID:10079066; IDA PMID:16405966; IDA PMID:36880254; IDA PMID:7893699; 3 more

GO term: peptidylglycine monooxygenase activity
Catalysis of the reaction: peptidyl-glycine + ascorbate + O2 = peptidyl(2-hydroxyglycine) + dehydroascorbate + H2O.
Identifier: GO:0004504
Synonyms: peptidylglycine 2-hydroxylase activity
Parent terms: is a oxidoreductase activity, acting on paired donors, with incorporation or reduction of molecular oxygen, reduced ascorbate as one donor, and incorporation of one atom of oxygen
